Gene list: Oculocutaneous albinism type 1
Species: Homo sapiens
Database: Enrichr library Rare Diseases AutoRIF Gene Lists
Set type: genes associated with a disease
Resource: https://amp.pharm.mssm.edu/geneshot/

Genes (40):
- MC1R (melanocortin 1 receptor)
- RPE (ribulose-5-phosphate-3-epimerase)
- UST (uronyl 2-sulfotransferase)
- SRY (sex determining region Y)
- CTSC (cathepsin C)
- OCA2 (OCA2 melanosomal transmembrane protein)
- MCOLN3 (mucolipin TRP cation channel 3)
- LYST (lysosomal trafficking regulator)
- MITF (melanocyte inducing transcription factor)
- KIT (KIT proto-oncogene, receptor tyrosine kinase)
- RAB27A (RAB27A, member RAS oncogene family)
- EDN3 (endothelin 3)
- STX17 (syntaxin 17)
- MARS1 (methionyl-tRNA synthetase 1)
- TRPM1 (transient receptor potential cation channel subfamily M member 1)
- PAX3 (paired box 3)
- TYRL (tyrosinase like (pseudogene))
- HPS3 (HPS3 biogenesis of lysosomal organelles complex 2 subunit 1)
- PMEL (premelanosome protein)
- ERG (ETS transcription factor ERG)
- SLC45A2 (solute carrier family 45 member 2)
- MGRN1 (mahogunin ring finger 1)
- RAB38 (RAB38, member RAS oncogene family)
- COL18A1 (collagen type XVIII alpha 1 chain)
- SNAI2 (snail family transcriptional repressor 2)
- TYR (tyrosinase)
- ATRN (attractin)
- OSTM1 (osteoclastogenesis associated transmembrane protein 1)
- SLC24A5 (solute carrier family 24 member 5)
- KITLG (KIT ligand)
- SLC2A9 (solute carrier family 2 member 9)
- EDNRB (endothelin receptor type B)
- TYRP1 (tyrosinase related protein 1)
- LAMP1 (lysosome associated membrane protein 1)
- GPR143 (G protein-coupled receptor 143)
- HPS1 (HPS1 biogenesis of lysosomal organelles complex 3 subunit 1)
- MYO5A (myosin VA)
- TRIO (trio Rho guanine nucleotide exchange factor)
- ASIP (agouti signaling protein)
- SOX10 (SRY-box transcription factor 10)
